Ubiquinone dehydrogenase deficiency
Homo sapiens, DisGeNET, all sources

UMLS: C0342778
Class: Disease or Syndrome

Score below 0.1, mostly text-mined (10):
- MT-CYB (mitochondrially encoded cytochrome b)
- BCS1L (BCS1 ubiquinol-cytochrome c reductase complex chaperone)
- TTC19 (tetratricopeptide repeat domain 19)
- UQCRB (ubiquinol-cytochrome c reductase binding protein)
- UQCC2 (ubiquinol-cytochrome c reductase complex assembly factor 2)
- LYRM7 (LYR motif containing 7)
- GSN (gelsolin)
- UQCRQ (ubiquinol-cytochrome c reductase complex III subunit VII)
- UQCC1 (ubiquinol-cytochrome c reductase complex assembly factor 1)
- UQCC3 (ubiquinol-cytochrome c reductase complex assembly factor 3)
